Organism: Rattus norvegicus
Source: Gene Ontology annotations
Aspect: molecular function
Evidence codes: ISO sequence orthology

Genes annotated directly (1):
- Il4i1 (interleukin 4 induced 1): enables, ISO

GO term: L-phenylalaine oxidase activity
Catalysis of the reaction: H2O + L-phenylalanine + O2 = 3-phenylpyruvate + H2O2 + NH4+.
Identifier: GO:0106329
Parent terms: is a L-amino-acid oxidase activity
